ITPRIP (Homo sapiens): relations recorded in MSigDB transcription factor motif sets

ITPRIP has its expression controlled by ATF3; MAFG; NFE2L1; POU2F1; SREBF1.